SLC5A10 (Homo sapiens): relations recorded in MSigDB transcription factor motif sets

SLC5A10 has its expression controlled by CUX1; NHLH1; REPIN1.